# SOHLH1 (spermatogenesis and oogenesis specific basic helix-loop-helix 1)

Organism: Homo sapiens
Source: ChEA3 tissue library, lung
Content: genes co-expressed with the factor in samples of this tissue

Co-expressed genes (300):
PRR23D1, PRR23D2, MYB, QTRT1P1, NPSR1, MYCN, DDX1, OSBPL9P2, NEB, GSTA8P, XKRYP6, FOLH1, HOXD10, IGHV2-26, USP9YP19, NBAS, CHRNB2, TMPRSS3, OSBPL9P3, IGHV4OR15-8, CUX2, SHISA7, RPL7P31, POU2F3, RP4-667H12.4,
IGHV3-20, SRL, RIMBP2, CERS6, KIF1A, DPYSL3, FOXN4, IDO2, CACNA1B, RP11-350D17.3, AVIL, ACTG1P22, UBE2QL1, RP11-44K6.5, ATF5, GAGE12C, GAGE12D, IL17RB, AC013442.1, NMNAT2, SKOR1, ALDH8A1, HCN3, PPM1E, OR7E99P,
GPR12, CELF3, TFAP2D, SYT6, RSPO4, RP4-604G5.3, KB-1582A10.1, CRHR2, TP63, TMEM179, HMX3, ACTL6B, HOXC4, MAP7D2, ASCL2, TMEM229A, NMU, PTPRT, BMP7, RP11-83M16.4, PEX5L, PDX1, NTS, USP9YP20, POTEF,
ATRNL1, SORCS3, ADAM23, SNX18P8, MNX1, BSN, NXPH4, RIMS3, RAB39A, IGSF9, VENTXP5, GRIK5, SOX2, TP73, DAZ2, SCRT1, SELENOV, POTEE, RP11-640N20.6, P2RX2, TLX1, CHRM4, TPRG1, KDM4A, HOXD13,
TENM4, WASF1, NRXN2, LRRC14B, RP11-958N24.2, NKAIN1, ATP2B3, DSCAML1, ARHGAP32, MAGEA9B, KIF5A, USP28, BMX, IRAG2, ESPN, BRSK2, CLSTN2, RYR1, SEMA6C, IGKV2-28, CDH22, GDAP1L1, MAGEA11, TMEM178B, SOWAHA,
BTF3L4P4, OR5BH1P, UTS2R, NECTIN1, POU2AF2, HES6, GLB1L2, RP11-555K2.2, DUSP9, SMG7, EN2, SLC35F4, RP11-844P9.2, HOXD11, GNAT1, PRRT4, PNCK, HMX2, RP1-152L7.5, CKMT1B, BTLA, STXBP5L, PSD2, TAFA3, WNK2,
FEV, HOXD9, HOXD3, RP11-627D16.2, PLEKHG5, ELOCP17, IGHV1-3, MAPK8IP2, RP11-834C11.12, VWA5B2, ARHGAP33, NCAPD2P1, ANKRD13B, C2CD4C, AMER2, ADAM2, BX842568.2, ADAMTS20, MMP12, KCNH4, DPYSL5, PSIP1, KCNT1, CELSR3, FAR2P4,
POTEI, PCDH8, TPR, AZGP1P1, RASD2, HOXA10, PPP4R3C, AC011155.1, SCML2, CELSR2, SCN8A, CH17-262H11.1, ADCY1, ADGRL1, DSPP, GAL3ST3, CALML3, DYNC1I1, ADGRB2, PAK6, RP11-373A6.1, TUBB2B, NGB, GPR15LG, LHFPL4,
FAR2P1, MAGEB17, XKRYP4, XKRYP5, UBXN7, CDKN1C, PODXL2, UNC79, CCDC177, B3GAT1, CARMIL3, GAGE12H, GAREM2, ADAM22, SLC9A3P2, HPCA, THSD7B, RP11-46I8.4, SEPTIN3, RP11-393K19.1, POU2AF3, B4GALNT4, ART5, ST8SIA2, AC008069.2,
MCM2, CTD-2566J3.2, DGKZ, ARHGEF4, MEX3A, AC018865.11, SV2A, CKMT1A, CDKAL1, NOBOX, JPH3, YBX2, NCAPD3, HOXA9, RP11-629O19.1, SPTBN4, CHGB, ZBTB44, PDZRN3, KMT2A, RCBTB1, REC8, SLC9C1, KRT40, TFDP1,
CACNG5, DCHS2, PROX1, PDZD4, CLRN3, HNRNPA3, TUB, IL13RA1, POLE, DSG3, MAZ, ATP1A1, BEX1, SV2B, CDX2, CRMP1, PPIP5K1, YBX1, HS6ST3, TATDN2P3, FTLP16, SYP, LINGO1, KCNH8, MPPED1,
ANP32E, NF1P8, KCNH2, SORL1, RASSF9, CTNND2, UBE2SP2, ACVR1B, RBM38, ABCC5, RP11-763B22.7, TAS1R1, MTMR7, RP11-275A14.1, KCNC1, SRRM3, POU3F2, XKR7, DCAF12L1, PPP1R12BP1, VANGL2, RASSF6, UGT1A7, RP11-231E6.3, SYN1
